# ADENOSINE PHOSPHATE

Organism: Homo sapiens
Source: Probes & Drugs

Targets (31):
- TAS1R3 (taste 1 receptor member 3): biochemical pActivity 4.96
- PRKAG2 (protein kinase AMP-activated non-catalytic subunit gamma 2): activator; biochemical pActivity 6.02
- KCNH2 (potassium voltage-gated channel subfamily H member 2): biochemical pActivity 4.82
- TRPM2 (transient receptor potential cation channel subfamily M member 2): biochemical pActivity 4.16
- P2RY2 (purinergic receptor P2Y2): biochemical pActivity 6.25
- SMN1 (survival of motor neuron 1, telomeric): biochemical pActivity 4.5
- PDE4D (phosphodiesterase 4D): biochemical pActivity 4.85
- DNPH1 (2'-deoxynucleoside 5'-phosphate N-hydrolase 1): biochemical pActivity 4.56
- PRKAG1 (protein kinase AMP-activated non-catalytic subunit gamma 1): activator; biochemical pActivity 6.02
- PKM (pyruvate kinase M1/2): biochemical pActivity 5.2
- ADRB2 (adrenoceptor beta 2): cellular pActivity 5.02
- PRKAG3 (protein kinase AMP-activated non-catalytic subunit gamma 3): activator; biochemical pActivity 6.02
- PDE3A (phosphodiesterase 3A): biochemical pActivity 4.8
- P2RY1 (purinergic receptor P2Y1): biochemical pActivity 5.48
- PHKA2 (phosphorylase kinase regulatory subunit alpha 2): biochemical pActivity 5.1
- PRKAA1 (protein kinase AMP-activated catalytic subunit alpha 1): activator; biochemical pActivity 6.02
- PRKAA2 (protein kinase AMP-activated catalytic subunit alpha 2): activator; biochemical pActivity 6.02
- TAS1R1 (taste 1 receptor member 1): biochemical pActivity 4.96
- ERVW-4 (endogenous retrovirus group W member 4): biochemical pActivity 9.3
- LDHA (lactate dehydrogenase A): cellular pActivity 3.19
- TRPM4 (transient receptor potential cation channel subfamily M member 4): antagonist; biochemical pActivity 4.7
- FBP1 (fructose-bisphosphatase 1): antagonist; biochemical pActivity 5.82; cellular pActivity 5.5
- PYGL (glycogen phosphorylase L): activator
- PRKAB1 (protein kinase AMP-activated non-catalytic subunit beta 1): activator; biochemical pActivity 6.02
- PRKAB2 (protein kinase AMP-activated non-catalytic subunit beta 2): activator; biochemical pActivity 6.02
- P2RY11 (purinergic receptor P2Y11): biochemical pActivity 4.76
- ADORA1 (adenosine A1 receptor): cellular pActivity 6.3
- SRC (SRC proto-oncogene, non-receptor tyrosine kinase): biochemical pActivity 7.0
- CREB1 (cAMP responsive element binding protein 1): activator
- AK2 (adenylate kinase 2): biochemical pActivity 4.1
- RXFP1 (relaxin family peptide receptor 1): biochemical pActivity 4.65
